# monoatomic cation transmembrane transporter activity

Organism: Canis lupus familiaris
Source: Gene Ontology annotations
Aspect: molecular function
Further genes annotated only to more specific terms: 582
Evidence codes: IEA electronic annotation

Enables the transfer of cation from one side of a membrane to the other.

Genes annotated directly (1):
- PKD2L1 (polycystin 2 like 1, transient receptor potential cation channel): contributes to, IEA

Genes annotated directly: enables, IEA (23):
SLC30A7, TRPM6, MCOLN1, ROMO1, SLC5A1, SLC30A10, SLC30A2, SLC30A1, SLC41A3, SLC29A4, SLC41A2, SLC30A4, TRPM1, MCOLN3, SLC30A3, MCOLN2, SLC5A4, SLC30A8, SLC30A5, SLC41A1, TRPM7, SLC30A9, SLC8B1

Identifier: GO:0008324
Synonyms: transmembrane cation transporter activity
Parent terms: is a monoatomic ion transmembrane transporter activity
Child terms with annotated genes: monoatomic cation channel activity (345); proton transmembrane transporter activity (179); solute:monoatomic cation symporter activity (96); ATPase-coupled monoatomic cation transmembrane transporter activity (52); metal ion transmembrane transporter activity (397); amino acid:monoatomic cation antiporter activity (3)
